# ICX5608868

Organism: Homo sapiens
Source: Probes & Drugs

Targets (15):
- ADAM17 (ADAM metallopeptidase domain 17): biochemical pActivity 5.75
- CA1 (carbonic anhydrase 1): biochemical pActivity 7.52
- CA2 (carbonic anhydrase 2): biochemical pActivity 7.5
- CA4 (carbonic anhydrase 4): biochemical pActivity 7.54
- COLG: biochemical pActivity 6.92
- MEP1B (meprin A subunit beta): biochemical pActivity 5.04
- MMP1 (matrix metallopeptidase 1): biochemical pActivity 7.11
- MMP12 (matrix metallopeptidase 12): biochemical pActivity 7.7
- MMP13 (matrix metallopeptidase 13): biochemical pActivity 6.92
- MMP14 (matrix metallopeptidase 14): biochemical pActivity 6.68
- MMP2 (matrix metallopeptidase 2): biochemical pActivity 6.96
- MMP3 (matrix metallopeptidase 3): biochemical pActivity 5.36
- MMP7 (matrix metallopeptidase 7): biochemical pActivity 5.4
- MMP8 (matrix metallopeptidase 8): biochemical pActivity 6.92
- MMP9 (matrix metallopeptidase 9): biochemical pActivity 6.84
